GO term: acetyl-CoA carboxylase activity
Species: Mus musculus
Database: Gene Ontology annotations
Description: Catalysis of the reaction: ATP + acetyl-CoA + HCO3- = ADP + phosphate + malonyl-CoA.
Identifier: GO:0003989
Parent terms: is a CoA carboxylase activity
Aspect: molecular function
Evidence codes: IBA biological aspect of ancestor; IDA direct assay; IEA electronic annotation; IGI genetic interaction; IMP mutant phenotype; ISO sequence orthology; ISS sequence or structural similarity

Genes annotated directly (2):
- Acaca (acetyl-Coenzyme A carboxylase alpha): enables, IMP (part of lipid biosynthetic process; occurs in cytosol) PMID:16717184; IGI with Acacb (part of lipid biosynthetic process; occurs in cytosol) PMID:17210641; IDA PMID:20952656; IMP PMID:8954960; 3 more
- Acacb (acetyl-Coenzyme A carboxylase beta): enables, IDA (occurs in liver) PMID:17210641; IDA PMID:17210641; IMP PMID:17210641; IEA; 3 more
